Organism: Mus musculus
Source: RegNetwork

Targets (314):
AA960436 Abcf2 Abl2 Abtb1 Acot11 Acp7 Actr2 Adam19 Adcyap1 Adgrb2 AI836003 Ajap1 Akap10 Anks3 Arhgef37 Arl4c Arrb1 Atf3 Atg16l1 Atp2c1 Atxn7l3 Axin1 Bace1 Baiap2 Barhl1
BC030867 Bcl7a Bclaf3 Best1 Bmp1 Brd4 Brpf3 Camk1d Cand1 Carmil3 Ccl4 Cdk16 Celf4 Cenpb Cenpv Chac1 Chga Cib1 Clptm1 Clybl Cnksr2 Cntnap2 Col12a1 Col5a3 Cplx2
Crtam Csnk1d Cux1 Cyfip2 Cyp46a1 Dctn1 Dcun1d3 Dennd2b Dennd2d Dmwd Dnaaf19 Dnaja3 Dnajb12 Dnajc18 Dnase2a Dnmt3l Dock3 Dscaml1 Dyrk1b E2f3 Edc4 Eif4g1 Emc3 Entpd1 Epc1
Esr1 Esrra Esyt1 Etf1 Etv5 Extl3 Fam53c Fbh1 Fbxo33 Fbxw2 Fchsd2 Fhip2a Fign Flicr Fmr1 Fzd5 Gata2 Ggh Gid4 Gldc Gnb2 Gng2 Gpc6 Grm4 Gsk3b
H2az2 Hapln1 Hdac6 Hexa Hira Hmgxb3 Hnrnpa3 Homer2 Hspb7 Htr2c Inava Ip6k2 Iqsec2 Ist1 Itgb6 Jade1 Josd1 Jph4 Katnb1 Kcnh2 Kcnh3 Kcnj10 Kcnq1 Kcnq2 Kdelr1
Kdm4a Kirrel1 Klhdc8b Klhl29 Klhl32 Krt76 Krt79 Kxd1 Ldb1 Lep Lilrb4a Lin9 Liph Lmna Lmx1a Lrfn3 Lrrc45 Lsm12 Luzp1 Magi2 Mapk8ip3 Mapt Marchf5 Marchf9 Maz
Mblac2 Mcrs1 Med12l Megf8 Mllt6 Msrb3 Msx1 Mtmr11 Mycbp Myh3 Myl3 Myo1c Nav2 Nbl1 Ncdn Nedd4l Nek11 Nek8 Nherf1 Nnat Nrxn2 Nudc Nup58 Obsl1 Olig3
Osbpl9 Otud7b P2rx1 P3h1 Pak3 Pak5 Pamr1 Pank2 Parp14 Pcbp4 Pcdha10 Pcdha11 Pcdha12 Pcdha9 Pcdhac1 Pcdhac2 Pcx Pdlim7 Pex5 Pfkfb4 Pfn4 Phf21a Pick1 Pip4p1 Plekhh3
Polr1d Ppcs Ppp1ca Ppp1r1b Ppp1r9b Ppp2r5b Ppp2r5e Ppp4r3a Ppp5c Prdm1 Prpf19 Prpf3 Psd Psd3 Psg18 Psg21 Psg27 Psme3 Ptgfrn Ptpn12 Ptprd R3hcc1l Rab15 Rab3d Rabep1
Rac3 Rad51d Raet1d Rala Rap2b Rassf8 Rbfox3 Rhobtb2 Rlim Rnf185 Rnf220 Rnf24 Rnf44 Robo3 Rtcb Runx1t1 Sack1g Sec14l1 Sema3f Septin3 Serinc4 Setd7 Setx Sh3d19 Shfl
Shkbp1 Sit1 Skor1 Slc12a5 Slc1a6 Slc25a11 Slc38a4 Smarcd1 Smcr8 Smg1 Snx27 Socs5 Sorcs1 Sort1 Sowahb Spata2 Spatc1l Speer4a1 Stat3 Stim1 Stoml1 Strbp Strn Tacc1 Taf1c
Tanc2 Tasp1 Tax1bp1 Tfap2b Timm22 Tmem131 Tmem37 Tmub1 Tnfrsf25 Tnrc6a Traf4 Trib2 Trim62 Trit1 Trp53inp2 Tsc22d3 Upf3b Usp12 Usp46 Usp5 Usp8 Utp4 Vav3 Vegfa Wasf2
Wdr81 Wnk2 Wt1 Xkr7 Xpo7 Zbtb37 Zbtb4 Zbtb7a Zbtb8b Zc3h12a Zcchc14 Zfp282 Zfp579 Znrf1

Regulator: mmu-miR-874-3p
